Organism: Rattus norvegicus
Source: Rat Genome Database disease ontology annotations
Evidence codes: ISO sequence orthology

Genes annotated directly (1):
- Slc25a1 (solute carrier family 25 member 1): ISO from OMIM; ISO from ClinVar PMID:23393310

Disease: combined D-2- and L-2-hydroxyglutaric aciduria
A 2-hydroxyglutaric aciduria characterized by neonatal-onset encephalopathy with severe hypotonia, intractable seizures, respiratory distress, and lack of psychomotor development resulting in early death that has material basis in homozygous or compound heterozygous mutation in the SLC25A1 gene on chromosome 22q11.21.
Identifier: DOID:0111619
Synonyms: combined D-2-hydroxyglutaric acidemia and L-2-hydroxyglutaric acidemia; combined D-2-hydroxyglutaric aciduria and L-2-hydroxyglutaric aciduria; combined D,L-2-hydroxyglutaric aciduria; D2L2AD; D,L-2-HGA; D,L-2-hydroxyglutaric acidemia
Parent terms: is a 2-hydroxyglutaric aciduria; is a autosomal recessive disease
